# PMC9088131-13073 2022 1051 MOESM2 ESM.xlsx-Dura Endo PC-GO BP Cellular Response To TGFB Stimulus Ex ID1 CLDN5 SMAD3 SMAD3

Organism: Homo sapiens
Source: Enrichr library Rummagene transcription factors
Set type: gene sets mined from supplementary tables of open-access papers
Resource: https://rummagene.com/

Genes (29):
FAM110D, CST3, PPA1, NNMT, SMAD6, TFPI, BRI3, CXCL12, TNFRSF12A, CLDN5, DUSP6, CAV2, ADAMTS1, SGK1, SMAD3, CAPN2, F2RL3, FAM241A, ATOH8, HECW2, NID2, ID3, TSHZ2, PIM3, ID1,
BMP2, NEURL1B, EDN1, CCND1

Study: PMC9088131
